Cell type: Dendritic cells, Liver
Species: Homo sapiens
Database: singleCellBase
Subtypes: Conventional dendritic cells
Papers: Host-Viral Infection Maps Reveal Signatures of Severe COVID-19 Patients | Single cell transcriptomic architecture and intercellular crosstalk of Human intrahepatic cholangiocarcinoma
Tissue: Liver

Markers, PMID 32479746 (1):
XCR1

Markers, PMID 32505533 (2):
- CD1C (CD1c molecule)
- CLEC9A (C-type lectin domain containing 9A)
